Organism: Homo sapiens
Source: miEAA, NPInter mature

microRNAs (2):
hsa-miR-338-3p, hsa-miR-409-5p

microRNA set: NONHSAG049323
